# lipoxygenase pathway

Organism: Danio rerio
Source: Gene Ontology annotations
Aspect: biological process
Evidence codes: IBA biological aspect of ancestor

The chemical reactions and pathways by which an unsaturated fatty acid (such as arachidonic acid or linolenic acid) is converted to other compounds, and in which the first step is hydroperoxide formation catalyzed by lipoxygenase.

Genes annotated directly: involved in, IBA (5):
- gpx4a (glutathione peroxidase 4a)
- si:dkey-17e16.9 (si:dkey-17e16.9)
- alox5a (arachidonate 5-lipoxygenase a)
- zgc:152891 (zgc:152891)
- gpx4b (glutathione peroxidase 4b)

Identifier: GO:0019372
Parent terms: is a fatty acid metabolic process; is a icosanoid metabolic process
